# Brugada Syndrome

Organism: Homo sapiens
Source: Comparative Toxicogenomics Database

Marker or mechanism genes (4):
- HEY2 (hes related family bHLH transcription factor with YRPW motif 2): PMID 23872634
- SCN10A (sodium voltage-gated channel alpha subunit 10): PMID 23872634
- SCN1B (sodium voltage-gated channel beta subunit 1): PMID 22155597
- SCN5A (sodium voltage-gated channel alpha subunit 5): PMID 10662748, 12687841, 15520322, 16144991, 16239976

Identifier: MESH:D053840
